Organism: Sus scrofa
Source: Gene Ontology annotations
Aspect: biological process
Evidence codes: IBA biological aspect of ancestor

Genes annotated directly: involved in, IBA (4):
- ENTPD1 (ectonucleoside triphosphate diphosphohydrolase 1)
- ENTPD2 (ectonucleoside triphosphate diphosphohydrolase 2)
- ENTPD3 (ectonucleoside triphosphate diphosphohydrolase 3)
- ENTPD8 (ectonucleoside triphosphate diphosphohydrolase 8)

Further genes annotated to more specific terms (33):
ENO2 ENO3 TPI1 NT5E HKDC1 PKM PGK1 PGK2 ENTPD4 ADPGK ENTPD7 ENO1 HK2 HK3 ALDOC PFKL ENTPD6 GAPDHS ALDOA GPI BPGM GAPDH UCP2 ALDOB HK1
ENO4 PGAM2 PFKM PFKFB2 PGAM1 PKLR NUDT18 PFKP

GO term: nucleoside diphosphate catabolic process
The chemical reactions and pathways resulting in the breakdown of a nucleoside diphosphate, a compound consisting of a nucleobase linked to a deoxyribose or ribose sugar esterified with diphosphate on the sugar.
Identifier: GO:0009134
Synonyms: nucleoside diphosphate breakdown; nucleoside diphosphate catabolism; nucleoside diphosphate degradation
Parent terms: is a nucleoside diphosphate metabolic process; is a nucleoside phosphate catabolic process
Child terms with annotated genes: purine nucleoside diphosphate catabolic process (32); pyrimidine nucleoside diphosphate catabolic process (3); ribonucleoside diphosphate catabolic process (35)
